Organism: Gallus gallus
Source: Gene Ontology annotations
Aspect: molecular function
Evidence codes: IBA biological aspect of ancestor; IEA electronic annotation; ISS sequence or structural similarity

Genes annotated directly (6):
- FDXACB1 (ferredoxin-fold anticodon binding domain containing 1): enables, IEA
- LRRC47 (leucine rich repeat containing 47): enables, IEA
- FARSB (phenylalanyl-tRNA synthetase beta subunit): enables, IEA
- A0A8V0XGA7: enables, IEA; IBA
- FARS2 (phenylalanyl-tRNA synthetase 2, mitochondrial): enables, IEA; IBA
- FARSA (phenylalanyl-tRNA synthetase alpha subunit): enables, IEA; ISS; IBA

GO term: phenylalanine-tRNA ligase activity
Catalysis of the reaction: ATP + L-phenylalanine + tRNA(Phe) = AMP + diphosphate + L-phenylalanyl-tRNA(Phe).
Identifier: GO:0004826
Synonyms: phenylalanyl-tRNA synthetase activity
Parent terms: is a aminoacyl-tRNA ligase activity
